# P-type calcium transporter activity involved in regulation of postsynaptic cytosolic calcium ion concentration

Organism: Rattus norvegicus
Source: Gene Ontology annotations
Aspect: molecular function
Evidence codes: ISO sequence orthology

A calcium-transporting P-type ATPase activity involved in regulation of postsynaptic cytosolic calcium ion concentration.

Genes annotated directly (1):
- Atp2b2 (ATPase plasma membrane Ca2+ transporting 2): enables, ISO

Identifier: GO:1905059
Synonyms: ATP phosphohydrolase (Ca2+-transporting) involved in regulation of postsynaptic cytosolic calcium ion concentration; ATPase-coupled calcium ion transmembrane transporter activity involved in regulation of postsynaptic cytosolic calcium levels; Ca(2+)-transporting ATPase activity involved in regulation of postsynaptic cytosolic calcium ion concentration; Ca2+-pumping ATPase activity involved in regulation of postsynaptic cytosolic calcium ion concentration; Ca2+-transporting ATPase activity involved in regulation of postsynaptic cytosolic calcium ion concentration; calcium transporting ATPase activity involved in regulation of postsynaptic cytosolic calcium ion concentration
Parent terms: is a P-type calcium transporter activity
